Cell type: Plasmacytoid dendritic cell(pDC), Scalp
Species: Homo sapiens
Database: CellMarker 2.0
Cell Ontology: CL:0000784
Papers: Profiling the human hair follicle immune system in lichen planopilaris and frontal fibrosing alopecia: can macrophage polarization differentiate these two conditions microscopically?. The British journal of dermatology 2019 (PMID 31883384)
Tissue: Scalp
Condition: normal

Marker genes (1):
- IL3RA (interleukin 3 receptor subunit alpha): reported as CD123; experiment (PMID 31883384)
